GO term: 2-hydroxy-dATP hydrolase activity
Species: Mus musculus
Database: Gene Ontology annotations
Description: Catalysis of the reaction: 2-hydroxy-dATP + H2O = 2-hydroxy-dAMP + H+ + diphosphate.
Identifier: GO:0106378
Parent terms: is a nucleoside triphosphate diphosphatase activity
Aspect: molecular function
Evidence codes: IEA electronic annotation; ISO sequence orthology; ISS sequence or structural similarity

Genes annotated directly (1):
- Nudt1 (nudix hydrolase 1): enables, ISS; IEA; ISO
